# basic amino acid transmembrane transporter activity

Organism: Drosophila melanogaster
Source: Gene Ontology annotations
Aspect: molecular function
Evidence codes: IDA direct assay; ISS sequence or structural similarity

Enables the transfer of basic amino acids from one side of a membrane to the other. Basic amino acids have side chains with a positive charge at pH 7.3.

Genes annotated directly (2):
- slif (slimfast): enables, IDA PMID:14505573
- tadr (torn and diminished rhabdomeres): enables, ISS

Further genes annotated to more specific terms (4):
- CG4995 (uncharacterized protein)
- CG5535 (uncharacterized protein)
- CG5646 (uncharacterized protein)
- CG7255 (uncharacterized protein)

Identifier: GO:0015174
Synonyms: basic amino acid permease activity
Parent terms: is a amino acid transmembrane transporter activity
Child terms with annotated genes: high-affinity basic amino acid transmembrane transporter activity (2); L-histidine transmembrane transporter activity (1); L-lysine transmembrane transporter activity (5); L-arginine transmembrane transporter activity (5)
